Organism: Mus musculus
Source: miEAA, miRTarBase mature

microRNAs (2):
mmu-let-7b-5p, mmu-miR-541-5p

microRNA set: Gpr137
